Organism: Homo sapiens
Source: Probes & Drugs

Targets (14):
- CYP2D6 (cytochrome P450 family 2 subfamily D member 6 (gene/pseudogene)): biochemical pActivity 5.5
- TIMM23 (translocase of inner mitochondrial membrane 23): biochemical pActivity 4.75
- MAPT (microtubule associated protein tau): biochemical pActivity 4.97
- CYP3A4 (cytochrome P450 family 3 subfamily A member 4): biochemical pActivity 4.85
- TP53 (tumor protein p53): biochemical pActivity 4.9
- GLA (galactosidase alpha): biochemical pActivity 5.4
- CYP1A2 (cytochrome P450 family 1 subfamily A member 2): biochemical pActivity 5.4
- CYP2C19 (cytochrome P450 family 2 subfamily C member 19): biochemical pActivity 4.85
- FTL (ferritin light chain): biochemical pActivity 5.15
- NPC1 (NPC intracellular cholesterol transporter 1): biochemical pActivity 5.45
- ALDH1A1 (aldehyde dehydrogenase 1 family member A1): biochemical pActivity 5.0
- HTT (huntingtin): biochemical pActivity 5.15
- RAB9A (RAB9A, member RAS oncogene family): biochemical pActivity 5.45
- LEF: biochemical pActivity 5.3

Compound: PD229687
